Organism: Homo sapiens
Source: Enrichr library Enrichr Users Contributed Lists 2020
Set type: gene lists contributed by users
Resource: https://maayanlab.cloud/Enrichr

Genes (334):
HDC, RFTN2, SLC33A1, MCCC1, PRRX2, POMT1, SLC23A1, GUCY1A2, SYNCRIP, AQR, GCDH, GPM6A, RHOBTB3, EFNA3, ALG12, SLC17A3, CHAC2, DLGAP3, RAB40AL, DUSP15, PLAGL2, ZDHHC14, PRSS53, SLC22A2, MAGEL2,
AOAH, ACOT13, STX8, TMEM109, CEBPZOS, FITM1, SLC8A1, GATM, ACAD9, SAA2, PRPS2, NAA35, MEGF11, MED6, TBXAS1, KCNIP1, AK4, PCTP, SMOC2, CHRFAM7A, CCKAR, SLC22A13, INVS, KLHL13, THNSL2,
LACTB2, FAHD2A, ACO1, DCK, PKIB, OLFML3, PECR, VWC2, MBNL3, SRSF1, HACL1, ANAPC5, CIAPIN1, UROC1, SLC34A1, TPMT, CACNA1E, TENM2, AFM, GJA1, ANAPC1, MRPL57, HAPLN1, NES, NOX4,
GRIN1, PITPNB, ASCC1, VEGFC, HGFAC, B3GNT5, GGCT, ATP13A4, MACROD2, BAIAP2, HYKK, XYLB, CLIC3, IRS4, PRODH2, GSPT1, VPS8, TXNRD1, DGCR8, TMEM163, CDK4, NEGR1, MKRN3, TRIM44, DNAJC6,
COXFA4L2, BPHL, HEPACAM2, CLNS1A, EBF3, RAB40B, ADAM12, SIGIRR, PYGO1, IGF1, ATP12A, PDZK1, CELA1, IGHM, TMEM126B, CUX2, HNRNPU, CAND1, RETN, ARHGAP18, RUNX2, EIF4G1, EBI3, GPATCH4, COL14A1,
LYPLAL1, TOMT, TIAL1, SMPX, PAH, IDS, FAM181B, KLK1, CRYZ, KCND2, SMIM8, SIGMAR1, CCNC, FAHD2B, P4HA1, STX6, DDX25, TCEA3, CAMK1, SPA17, EMP3, PDZK1P1, LY6D, EPHA3, CTSE,
ANKRD37, PRSS35, TTLL1, ACAD8, ETNPPL, GTF2E1, GPN1, AMOT, CACUL1, RAB27B, NABP1, UQCC1, NDP, PCBD1, PHF6, TMEM150A, CEND1, NIN, PTER, SLC39A10, GRIA4, GNA14, CCDC13, CKM, GTF2I,
RHBG, SCOC, AGK, KLC1, TPGS2, TLCD1, DBP, HSPA13, TFPI2, SLC13A3, ITM2A, AMACR, CASP3, SH3KBP1, CCNE1, FMO1, DUSP9, WNT11, ASPH, AGTRAP, CDYL, SLC16A13, PRIMA1, SLC7A13, PVALB,
CCDC141, GNG2, IGSF11, CHID1, PRIM2, ASIC4, AMZ1, TRAPPC12, UBA3, GRHPR, DAB2, TSPAN9, DLEU7, BACE2, AGXT2, GSR, UBXN10, ITGA8, MIOX, MYO3B, CDKAL1, EAF2, COX7A1, LHFPL2, PIGN,
GPHN, SLC10A1, FGGY, SPTSSB, AKR1D1, SLC22A8, PWP1, AP4E1, PKIA, UCK2, KYNU, NPAS3, POLR3K, LRTOMT, STK35, SRSF10, MFAP5, PRND, PTX3, RCBTB2, BHMT2, RIMKLB, AK4P3, SAA1, GSTZ1,
SLC5A8, SORD, SMARCAD1, SMYD1, ANGPT4, DPP4, TYSND1, MRPS2, ACYP2, SERBP1, TRAF6, SRR, AQP6, DMGDH, ALDH3B2, AARD, MAPT, BZW1, B3GNT8, ASPA, GLT8D2, CYBA, ACYP1, EMILIN1, SPATA17,
EDIL3, MMD2, CHRNA7, RAB40A, PRMT3, SLC5A10, SLC16A4, ASPDH, SEMA3A, TYW3, TACR3, TYRO3, NUDCD1, ACSS2, RTN4IP1, CCND2, AVPR1A, TMEM47, EDN3, UBE2V2, ST3GAL2, AQP9, B3GALT5, SLC22A6, RECQL,
CHML, METTL24, IDH3B, GABPB1, PPP3CC, BMPR1B, RAB23, C1QL3, B3GALNT1, PNO1, TMEM116, SFRP1, SKP2, PES1, SUCNR1, MAB21L3, TPSB2, TPSAB1, HIF1A, UMPS, ZFPM2, EYA1, F13B, FLT3, SNX31,
INTS5, QPRT, GAMT, ARAF, NTS, IFFO1, SLC22A12, SLC22A7, GFRA2

Gene list: mouse kidney
